Compound: GW280670X
Species: Homo sapiens
Database: DSigDB
Evidence: kinase inhibitor profiling, GSK panel

Targets (2):
- CDK2 (cyclin dependent kinase 2): -2.5% of control activity at 1uM
- KIT (KIT proto-oncogene, receptor tyrosine kinase): 10.24% of control activity at 1uM
